# mitochondrial translation

Organism: Aspergillus nidulans FGSC A4
Source: Gene Ontology annotations
Aspect: biological process
Evidence codes: IBA biological aspect of ancestor; IEA electronic annotation

The chemical reactions and pathways resulting in the formation of a protein in a mitochondrion. This is a ribosome-mediated process in which the information in messenger RNA (mRNA) is used to specify the sequence of amino acids in the protein; the mitochondrion has its own ribosomes and transfer RNAs, and uses a genetic code that differs from the nuclear code.

Genes annotated directly: involved in, IBA; IEA (12):
ANIA_06904, ANIA_00046, AN9400, ANIA_06526, ANIA_06376, mef2, ANIA_10393, ANIA_06302, ANIA_10091, ANIA_03649, nempA, ANIA_03595

Genes annotated directly: involved in, IEA (8):
acoB, ANIA_01954, ANIA_03462, ANIA_04954, ANIA_06891, ANIA_08794, ANIA_11125, mef1

Genes annotated directly: involved in, IBA (9):
ANIA_00123, ANIA_07699, ANIA_01393, ANIA_08653, ANIA_06368, ANIA_03458, mrpl4, ANIA_04611, ANIA_01348

Further genes annotated to more specific terms (12):
- ala1
- ANIA_00936 (threonine--tRNA ligase MST1)
- ANIA_01083 (putative translation initiation factor IF3)
- ANIA_01084 (translation elongation factor Tu)
- ANIA_01710 (aspartate--tRNA ligase MSD1)
- ANIA_03073 (asparagine--tRNA ligase SLM5)
- ANIA_05978 (mitochondrial 37S ribosomal protein bS1m)
- ANIA_06039 (mitochondrial 37S ribosomal protein bS21m)
- ANIA_07450 (putative mitochondrial respiratory complex I chaperone (Cia84))
- ANIA_10205 (ribosome-recycling factor)
- ANIA_10353 (putative serine--tRNA ligase DIA4)
- ANIA_10535 (translation initiation factor 2)

Identifier: GO:0032543
Synonyms: mitochondrial protein anabolism; mitochondrial protein biosynthesis; mitochondrial protein formation; mitochondrial protein synthesis; mitochondrial protein translation
Parent terms: is a translation; part of mitochondrial gene expression
Child terms with annotated genes: mitochondrial translational initiation (5); mitochondrial translational elongation (2); mitochondrial translational termination (2); tRNA aminoacylation for mitochondrial protein translation (6)
